Set: Schizophrenia
Species: Homo sapiens
Database: Harmonizome dataset HuGE Navigator Gene-Phenotype Associations
Description: A psychotic disorder that is characterized by a disintegration of thought processes and of emotional responsiveness. (Human Disease Ontology, DOID_5419)
Set type: phenotype
Association: gene-phenotype associations by automated GWAS curation
Measurement: genetic association by text-mining

Genes (1249):
KPNA1, CNP, TDP2, CMYA5, HRH2, PPP3R1, CCKBR, PTPN5, TSPAN18, PCM1, PIWIL2, RGS9, NPAS2, NFKBIL1, OGG1, MDM2, CHRNB4, EXOSC3, DICER1, HDAC10, FBXL21P, KCNJ10, TBXAS1, SLC18A1, PLXNB1,
APOL5, MAGI2, RPGRIP1L, ASTN1, GABRR2, HABP2, TAP2, GLO1, CHRNA4, RNF144A, CHL1, GSK3B, IL1R1, C1QB, RASD2, AANAT, SNAP25, PCDH12, MTNR1B, PHOX2B, IMPDH2, ACTN2, GRIA3, PRKAG1, GOLPH3,
DLGAP2, MYLIP, PTPRZ1, PPARD, ITGA8, KCNH1, MSRA, SLC30A8, MIR26B, COMT, ADAMTSL3, NEK4, COL25A1, FOLH1, UNC5C, IL3RA, LRPAP1, IL10RA, UGT1A4, VGF, OLR1, PCK1, STAC, DISC1, CCL2,
SGCE, SLC26A9, GPC6, ATXN3, XPNPEP1, ATF5, NOTCH3, NOTCH2, CACNA1B, DNAJC9, MYO5B, CEACAM21, ADIPOQ, GALR3, ARRB2, SLAMF1, STX7, FXYD6, GRIN2D, CXCL16, HTR7, GRM4, ERVK-18, INSIG1, MAOA,
SCAP, JMJD7-PLA2G4B, DLG2, PDE4B, SMPD1, CNTF, SDCCAG8, ADH1A, KCNJ3, MIR30B, LIF, CRIPT, GFRA3, NEUROG1, AGRP, AKT1, BTN3A1, CNR1, CALCA, CYP2C19, AMBRA1, NAPEPLD, IGF2BP2, MAOB, PTPN21,
ZC3H13, HLA-DRB3, PRKAB2, SP4, CRY2, ATF4, NOTCH1, GRM7, TAC1, BTN3A2, NDUFS1, CRHR2, SYP, AP3B2, SLC1A4, DLG1, GABRR1, MMP16, PIP4K2A, GNPAT, ZNF202, SHISA5, FADS2, PDGFB, ROBO2,
IGF2R, IDO1, CCKAR, MET, TRH, NFIL3, MTRR, CYP3A7, MT-ND5, NOTCH4, HRH3, SH3PXD2A, LMX1A, NUMB, PLA2G4D, TAAR6, CYP26B1, MIR92A1, SLC19A1, INPP4B, ZBTB20, RXFP3, ZBED4, SNAP91, INSIG2,
CLINT1, UGT2B10, SLC22A4, DAOA, CD48, NQO1, GNB3, BMP6, DLG3, RIPK4, CHRNA10, ESS2, ST7, CABIN1, GPM6A, VAV3, OMG, ADRA1A, ANXA7, ADGRV1, PPP2R2B, PPARGC1A, IL12A, CNTNAP2, NRG3,
HNMT, KCNE2, CCR3, MIR146A, DAG1, ALOX12, RYR2, BHLHE41, PEMT, CAMKV, NPR3, KALRN, AKR1D1, MAG, MSS51, HLA-C, PPP3CA, SOD1, HSPG2, ANK3, MAP1B, IL13, PLA2G4C, DPYSL2, AP3D1,
DKK4, RXRG, ST6GAL2, RIT2, IL12B, RARB, ADH4, GRIK5, KCNE1, NEFM, SRR, PRODH, HTT, GPHN, SMARCA2, SAT1, GLI2, RGS2, VSNL1, PSAP, TPH1, ADAMTS12, PLCG2, ASCL1, ADH1C,
HTR3D, CHST8, PCDHB11, SLC6A5, OR2K2, RXFP4, EIF3D, GSTP1, ADH5, PBRM1, RASGRF2, PSEN1, RGS4, CAD, MDGA1, VIPR2, BMAL2, UGT1A1, EPO, EGR2, CNTNAP5, KMO, PEA15, GIPR, SLC6A3,
PICK1, CCDC68, PPP3CB, PER3, COL21A1, IL9, USP46, NPAS3, TP53, ADAMTS1, PIK3C2G, CDC42SE2, SLCO3A1, AGXT2, PIP5K1B, APOL4, NR2E1, GLUL, TAOK2, LMO1, HSD11B2, ZNF480, JAG2, PPA2, AMT,
ADCY8, APOA5, KREMEN1, ABCA13, CAPN10, NOS3, TBP, ADORA1, LRRK2, CD14, CYP1A2, CALM1, GRIK3, KCNQ2, KIF5C, IL5, PLCB4, IRS1, PTGDS, NDUFV2, NIPA2, PTPRO, TSPAN8, MIR206, PTPRA,
HTR5A, RAPGEF6, TH, BRAP, MYH9, PAK2, NDUFS7, EFNB2, PTGS1, DGCR2, IRS3P, CACNG5, NLGN1, NRG1, KIF2A, FAH, NR3C2, GRN, NOVA1, SIM1, SYN2, TF, AS3MT, FAT1, PI4KA,
BCL9, GYS2, PRSS35, SCZD10, GABRB2, ITGA3, NDEL1, CHRM3, SELE, ZNF365, PNPO, HTR3C, HOMER1, DNMT3B, CAMK2G, C1QTNF3, BMAL1, PIK3CA, PITX3, GSTT2, RETREG2, RPL23P8, HTR1F, PPP3R2, GRM2,
FCRL3, RARG, SMG6, SOD2, FGF1, PAK5, SSTR5, MTR, HSPA1L, LIFR, FABP5, GABRB3, NCKAP5, MDK, MITF, HTRA1, MAP1A, CSF2RA, NIPA1, SLC1A5, DGCR8, MIR181B1, CYP3A4, PAICS, SHANK1,
AP3M2, SIGMAR1, COL4A4, PADI4, NR1D1, MAGEL2, OXTR, SLC17A7, NETO1, DDX42, ADH1B, IL21, CREB1, MYH13, CYFIP1, SEL1L3, RELN, SLC6A13, SETD1A, HDAC2, CRHR1, FOXP2, STON2, PDE4A, PI4K2B,
CHRNA7, GCLM, IL4R, PAFAH1B1, MCHR2, NSF, CREBBP, IPO5, CYP26C1, TGM2, CNNM2, GRB2, SLC24A5, IFNG, CNTN5, IL19, CHRNA2, SCN8A, GSK3A, ITIH1, GRM8, PRKG1, PPARA, CCR5, GABARAP,
AHI1-DT, GABRA4, TBX1, HRH4, HTR2C, SLC7A10, ESR2, PDLIM5, HDAC9, LTA, SIRT1, ST18, ACSM1, MAPK14, GRIK4, PTK2, ADAM28, HOMER3, PER2, SLC6A2, RDH8, GLUD1, FCGR1A, LPL, FTO,
HTR1E, TIMP4, TCP1, PDZK1, MYO9B, SYNGR1, HOMER2, KCNN3, GPX1, ADA, ARID5B, TNXB, TIMELESS, SCT, DPP10, SHANK3, VDR, SLC12A6, BDNF, CYP17A1, GABRG3, CPLX2, NEFH, KCNH5, PRKAB1,
IGFBP3, ACKR1, MC2R, WNT7A, PHF2, AQP4, ADCY2, POM121L2, TCF7L2, ADORA2A, IL18RAP, COX18, SLC12A5, PPT1, JARID2, MTMR12, MIR137HG, ALS2CL, PER1, STX1A, DROSHA, GNAS, MPZL1, FKBP5, NDE1,
LIPF, ARCN1, SLC25A27, CAT, GALR1, GRIN2B, MIR499A, SMARCC1, PRKCE, GMPS, BICD2, ABCB4, IL1B, MMP3, ACE, ALDH1A3, P2RX7, GDF2, IRS4, HAPSTR1, CACNA1C, NLGN2, TJP1, MYO16, TNFRSF1A,
POU3F2, CCK, PPARG, ZNF74, CHRNA9, SLC1A3, AP3M1, DGKI, VLDLR, APOL6, GRIN2A, WNT2, DCC, TRPM1, IFT54, RENBP, OFCC1, ABAT, GRIN2C, HTR3E, PRKAA1, CSNK1E, ZFR2, TENT5A, SP8,
ARHGAP32, EPHA6, GRID1, TACR1, SLC25A14, CYP2E1, PSEN2, PAK3, APOD, RSRC1, CASK, CYBA, GLUD2, TGFB1, HP, SLC23A3, ATP2B2, NR3C1, PLA2G7, MEIS2, SV2A, NRAP, BAG3, FASN, ARHGAP4,
DNMT1, GRIN3B, UTRN, COL7A1, PIK3CB, GAD2, TXNDC5, RUNX1, ABCB1, HTR1A, ENPP1, CSPG5, FXN, ADCYAP1, CHRNB3, ZKSCAN4, PDZD2, GABRA3, ABCA1, LMOD3, COG7, HS3ST5, IL4, AHI1, GPR85,
GABBR1, PRKAR2B, RARA, TRMT2A, ALK, NETO2, GSTM1, FRK, APOE, ADRB3, IL3, IL1RAPL1, ADM, XBP1, SLIT3, EPOR, IGF2, DRD2, PDE7B, FMO3, HCRTR2, CCDC149, APOL1, PTGR3, ENO2,
HTR2A, CYP26A1, TNIK, CYP2D6, DGKZ, PPP3CC, HTR2B, TUBA8, POMC, ADCY1, FIGN, CBS, KCNQ1, GABRG2, PRKAG3, MIR24-1, SREBF1, ARID4B, HCAR3, ACADSB, SDK1, SETD2, DLEU2, SOX10, MC3R,
PCDHA@, HLA-DRB1, CIT, S100B, TSNAX, CHRM5, TAPBP, PDGFRB, FAAH, MIR92A2, PAH, MLEC, BAP1, GNB1L, TAL1, OXT, EGR3, TRANK1, ESR1, FOXQ1, RANBP1, NHLRC2, ICAM1, ZDHHC8, AP3B1,
CSMD1, VTRNA3-1P, SLC6A4, SV2C, MAGI1, GSTZ1, DNAAF4, CERKL, MIR30E, FBN1, LRP1, LMOD1, PIK3C3, ST3GAL1, SCN2A, LAMB2, XRCC1, MMP9, CPVL, ADRB1, DUSP1, KIAA0319, NRCAM, HSPA1A, BIK,
MC5R, ZBTB42, ZEB1, DRP2, HTR4, SLC25A12, MIR24-2, HRH1, PLA2G2A, NRP1, AR, MAPKAPK3, PDE4D, CPS1, CNTN6, TUBGCP5, XKR4, CAMK2B, PLA2G4A, PCNT, GLS, ADD3-AS1, PSMD9, RXRB, MTHFR,
PLAA, CHGA, FN1, C9orf72, RTKN2, GRM5, ITIH4, IL2, RGS16, MIR137, RGS8, DRD3, TUBA1A, RIMS1, THBS1, USP4, NR4A2, MYO18B, ATXN2, PGBD1, DLGAP3, GABRA6, PLCD1, NGF, NT5C2,
MAP6, HSPA1B, CYP3A5, ATN1, SHMT1, GFRA1, FYN, GNAI2, CHRNB2, SLC39A8, AUTS2, ATF2, STH, GNRHR2, KCNH2, CAMK2A, DLX1, ALDH5A1, GJA1, TRIM9, HHAT, CHAT, ADAMTS16, NUDT9P1, NPTN,
GCLC, GJA8, GLS2, SIRT5, NELFCD, ADGRA3, HSD11B1, QKI, ALDH3B1, ARHGEF10, CTNNA3, AGER, SYN3, ADSS2, GABRG1, IL6R, ROBO1, HSPA5, DGCR6, DLG4, TFIP11, CHRNA5, BRD1, PDE10A, SLC6A12,
APBA2, NBEAL2, LMX1B, HTR1B, ZNF804A, LASP1, SNX29, GRK3, DTNBP1, RTN4, ADAM22, NTNG1, YWHAE, IGF1, TSPO, RORB, NCAM1, ADAMTS4, DOCK1, GABRA5, ATXN8OS, PON1, SEMA3B, OPRM1, SRD5A1,
NLGN4X, DPP6, PLA2G6, IFNL3, NTRK2, CTLA4, ALDH1A1, ATM, CNR2, FLNB, NTAN1, ZNF385D, RET, LEPR, NRXN1, GRM1, ADH6, ERBB3, CTNND2, GPC1, GRK6, CACNG2, CSF2RB, CHRM1, XK,
CRP, APOB, BSN, HSP90B1, PLA2G1B, SLC6A11, HSPA8, NR4A1, PRLR, NTF3, MECP2, DDR1, PCDHA1, MC4R, HLA-J, FAS, HLA-B, YWHAH, DOCK4, CFAP43, SRC, DAB1, GRM6, MYT1L, FABP7,
AJAP1, MIR198, SORCS3, HLA-A, TTR, CGNL1, UPP2, TLR2, GPR50, TRAF1, GABRB1, GSTT1, NALCN, PLXNA2, SLC1A6, XRCC4, CORT, FARS2, NR4A3, KPNA3, IMPA2, MEGF10, IL10, CFB, GRIK1,
GRM3, SLC18A2, HDAC3, MPO, NT3, ASPM, LYRM4, NCAN, IL1RN, SDC3, CLU, SLC1A1, PADI2, SULT6B1, C1QA, UCP2, MATK, VPS13A, GEMIN4, LSM1, ALDH1A2, HDC, WWC1, AKT2, CARTPT,
DBP, TNR, RGS10, ACVR1B, HDAC4, MAP4, MAPT, SELENBP1, EIF4ENIF1, PRKAR2A, DKK1, TCF4, ST8SIA2, MTTP, KLK8, ADRB2, CHRNA6, CDC25A, SORCS1, WDR1, EIF2AK4, ITGB3, CALY, KLF5, CTXN3,
GRIA1, DLGAP1, SYNJ1, CLDN5, IL18, FSTL1, HTR1D, NET1, NRGN, FAN1, VRK2, CREM, FABP3, PDYN, L1CAM, GSTA1, DISC2, PRSS16, PCDHA3, DRD1, CLSTN2, ARHGAP18, ST8SIA4, GSS, GRIK2,
CSNK1D, GRIN1, DAO, GNL3, PMCH, NNMT, ZFPM2, WIF1, GUCY1B2, HLA-DQB1, ATF7IP2, MED15, PRKACG, CNPPD1, NQO2, RELA, IL18BP, PAWR, SULT4A1, DHFR, WDR11, SLC6A9, CSNK2A1, GHRL, SYT4,
MICB, ADRA2A, NCOA7, NPY, SPRY4, ACHE, BTBD9, NOS1AP, FZD9, SLC39A9, TSPAN7, HSD3B1, GABRD, EHF, HPS4, GAS2L1, KLF13, PRL, SEMA3A, UFD1, MAP3K3, PLEKHA6, SYT11, CDKN2A, NUMBL,
ANKK1, GPR78, RTN4R, DMPK, NRXN3, CHRFAM7A, FBXO45, HLA-DQA1, ELAVL2, PRKAA2, TMEM245, PHGDH, ABCA7, FGFR1, ADCY9, IGF1R, GABRA1, RCAN1, GAP43, NOS1, BTG2, PNPLA8, HTR6, ADRA2C, SRD5A2,
RGS5, CHGB, SOX5, TPH2, PTGFRN, H2BC11, GPRIN2, CHRNA3, CHI3L1, CYP3A43, SPARCL1, ASTN2, DDC, MED12, EML5, TSNAX-DISC1, FMR1, ANXA5, ERBB4, NTRK3, NTRK1, EPHB1, DYM, RHD, RYR3,
DCDC2, HS3ST2, NUDT6, EGF, CPLX1, GULP1, ADRA2B, ASAH1, NKAPL, NRN1, CELSR1, SLC17A3, CRHBP, APOL2, TRIM26, ACSL6, CCDC60, NPSR1, MST1R, GRIA2, OPCML, RLN3, DRD4, GSTO1, GABRP,
APOC3, GPR137B, SYN1, ITIH3, MTHFD1, GFRA2, MTNR1A, ADAM15, CLOCK, MCHR1, HTR3A, PRKAG2, PLAT, DCLK1, IL1A, BCHE, DGKH, PKNOX2, NDST3, EGR1, HCRT, GRIN3A, TBC1D1, DBH, ZNF184,
ACVR1, GRIP1, DOC2A, TIMP3, ADH7, PTGS2, CRH, FBP1, MBP, BLOC1S5, CDH13, SLC1A2, SLC12A2, ROCK1, PPP1R1B, NOS2, ALDH9A1, FGFR2, TACR3, ENTPD4, SLC26A6, TAS2R38, NFASC, MAPK8IP2, TACC2,
CHRM2, OTX2, MCPH1, RAF1P1, VAMP2, CNTN4, RBM20, SLC7A4, TLR9, HMX3, HINT1, VIP, AGO1, TAP1, RXRA, SHANK2, HCRTR1, RNF5, LRP8, SLC17A1, CHRM4, MIR181B2, FNIP1, DRD5, IL2RB,
DNAJA2, GH1, SREBF2, H2AC11, MPC2, FHOD3, PKIA, HFE, OLIG2, LEP, STAB1, PRNP, NFKB1, IL6, ARVCF, EMX2, NTSR1, IMMP2L, EGR4, ARID5A, TNFRSF1B, SLC17A6, GAD1, MCTP2, HTR3B,
NPPC, TNF, TDO2, ATXN1, ACLY, HCAR2, HIPK3, UHMK1, SUMO1P1, FZD3, SEMA3D, MLC1, KCNAB1, H1-5, MOG, FEZ1, SEMA6C, GRIA4, PRKCA, PNOC, GDNF, SNAP29, TGFBR2, GABRA2
